# positive regulation of immune complex clearance by monocytes and macrophages (GO:0090265)

Organism: Mus musculus
Source: miEAA, GO Annotations indirect mature

microRNAs (4):
mmu-miR-122-5p, mmu-miR-3112-5p, mmu-miR-33-5p, mmu-miR-376b-3p
